Organism: Homo sapiens
Source: Orphanet rare diseases and associated genes

Associated genes (1):
- PRPS1 (phosphoribosyl pyrophosphate synthetase 1): disease-causing germline mutation(s) (loss of function), PMID:20301738

Disease: Lethal ataxia with deafness and optic atrophy
Lethal ataxia with deafness and optic atrophy (also known as Arts syndrome) is characterized by intellectual deficit, early-onset hypotonia, ataxia, delayed motor development, hearing impairment and loss of vision due to optic atrophy.
Identifier: ORPHA:1187
Parent terms: is a Rare syndromic genetic deafness; is a Disorder of purine metabolism; is a Neurometabolic disease; is a X-linked cerebellar ataxia; is a Rare syndromic intellectual disability without multiple congenital anomalies/dysmorphic syndrome
